Gene list: T Helper9 (Th9) cell:Undefined
Species: Homo sapiens
Database: Enrichr library CellMarker Augmented 2021
Set type: marker genes of a cell type
Resource: http://biocc.hrbmu.edu.cn/CellMarker/

Genes (12):
- CD3D (CD3 delta subunit of T-cell receptor complex)
- CD3E (CD3 epsilon subunit of T-cell receptor complex)
- CD3G (CD3 gamma subunit of T-cell receptor complex)
- CD4 (CD4 molecule)
- GATA3 (GATA binding protein 3)
- IL10 (interleukin 10)
- IL4 (interleukin 4)
- IL9 (interleukin 9)
- IRF4 (interferon regulatory factor 4)
- STAT6 (signal transducer and activator of transcription 6)
- TRA (T cell receptor alpha locus)
- TRB (T cell receptor beta locus)
